GO term: deadenylation-independent decapping of nuclear-transcribed mRNA
Species: Canis lupus familiaris
Database: Gene Ontology annotations
Description: Cleavage of the 5'-cap of a nuclear-transcribed mRNA that is independent of poly(A) tail shortening.
Identifier: GO:0031087
Synonyms: deadenylylation-independent decapping
Parent terms: is a mRNA methylguanosine-cap decapping; part of nuclear-transcribed mRNA catabolic process, deadenylation-independent decay
Aspect: biological process
Evidence codes: IBA biological aspect of ancestor; IEA electronic annotation

Genes annotated directly (5):
- CNOT4 (CCR4-NOT transcription complex subunit 4): involved in, IBA
- DCP1A (decapping mRNA 1A): involved in, IEA
- DCP1B (decapping mRNA 1B): involved in, IBA; IEA
- EDC3 (enhancer of mRNA decapping 3): involved in, IEA; IBA
- EDC4 (enhancer of mRNA decapping 4): involved in, IEA
